# positive regulation of actin filament severing

Organism: Homo sapiens
Source: Gene Ontology annotations
Aspect: biological process
Evidence codes: IDA direct assay

Any process that activates or increases the frequency, rate or extent of actin filament severing.

Genes annotated directly (1):
- CSRP3 (cysteine and glycine rich protein 3): acts upstream of or within, IDA PMID:24860983

Identifier: GO:1903920
Synonyms: positive regulation of F-actin severing; up regulation of actin filament severing; up regulation of F-actin severing; up-regulation of actin filament severing; up-regulation of F-actin severing; upregulation of actin filament severing
Parent terms: is a positive regulation of cellular process; is a regulation of actin filament severing
Regulates: positively regulates actin filament severing
